microRNA set: NONHSAG019744
Species: Homo sapiens
Database: miEAA, NPInter precursor

microRNAs (1):
hsa-mir-6838
